microRNA set: Pdrg1
Species: Mus musculus
Database: miEAA, miRTarBase mature

microRNAs (2):
mmu-miR-223-3p, mmu-miR-181a-5p
